Organism: Homo sapiens
Source: MSigDB 2026.2.Hs, GO molecular function

Members (43):
SLC4A9, LETM1, SLC8B1, SLC30A8, SLC38A3, SLC9D1, SLC24A2, SLC9A3, SLC9A9, SLC24A3, SLC4A8, SLC38A5, SLC24A5, SLC9B2, TMEM65, SLC11A1, SLC17A6, GHITM, SLC9A5, SLC8A3, SLC9A8, SLC4A10, SLC24A1, SLC30A9, SLC9A7,
SLC9B1, SLC17A7, SLC8A1, SLC9C1, SLC30A1, SLC9A4, SLC9A1, SLC9A2, SLC30A10, SLC41A1, SLC24A4, SLC8A2, CHP1, SLC30A2, SLC9A6, SLC41A3, SLC9C2, SLC30A5

Gene set: GOMF_METAL_CATION_MONOATOMIC_CATION_ANTIPORTER_ACTIVITY
metal cation:monoatomic cation antiporter activity
Exact source: GO:0140828
